# establishment of skin barrier

Organism: Homo sapiens
Source: Harmonizome dataset GO Biological Process Annotations 2015
Set type: biological process

Establishment of the epithelial barrier, the functional barrier in the skin that limits its permeability. (Gene Ontology, GO_0061436)

Genes (17):
- TMEM79 (transmembrane protein 79)
- GAK (cyclin G associated kinase)
- ALOXE3 (arachidonate epidermal lipoxygenase 3)
- ALOX12B (arachidonate 12-lipoxygenase, 12R type)
- KRT1 (keratin 1)
- FLG2 (filaggrin 2)
- ALOX12 (arachidonate 12-lipoxygenase, 12S type)
- CLDN4 (claudin 4)
- ABCA12 (ATP binding cassette subfamily A member 12)
- KRT16 (keratin 16)
- HRNR (hornerin)
- CLDN1 (claudin 1)
- CYP26B1 (cytochrome P450 family 26 subfamily B member 1)
- KDF1 (keratinocyte differentiation factor 1)
- FLG (filaggrin)
- TP63 (tumor protein p63)
- SFN (stratifin)

Link: http://amigo.geneontology.org/amigo/term/GO:0061436
